mitochondrial ribosome binding
Dictyostelium discoideum, Gene Ontology annotations

Binding to a mitochondrial ribosome.

Identifier: GO:0097177
Parent terms: is a ribosome binding
Child terms with annotated genes: mitochondrial large ribosomal subunit binding (1)
Aspect: molecular function
Evidence codes: IBA biological aspect of ancestor

Genes annotated directly (1):
- guf1 (GTP-binding protein): enables, IBA

Further genes annotated to more specific terms (1):
- DDB_G0293938 (hypothetical protein)
